Ccdc126
Mus musculus, miEAA, NPInter mature

microRNAs (2):
- mmu-miR-142a-3p
- mmu-miR-6240
